LINC02300
Homo sapiens, Enrichr library lncHUB lncRNA Co-Expression

Set type: genes whose expression correlates most with the named gene across public RNA-seq samples
Resource: https://amp.pharm.mssm.edu/lnchub/

Genes (100):
- STK39 (serine/threonine kinase 39)
- SHB (SH2 domain containing adaptor protein B)
- C1GALT1 (core 1 synthase, glycoprotein-N-acetylgalactosamine 3-beta-galactosyltransferase 1)
- TNFRSF10A (TNF receptor superfamily member 10a)
- BACE2 (beta-secretase 2)
- E2F8 (E2F transcription factor 8)
- CXCL1 (C-X-C motif chemokine ligand 1)
- MOGAT1 (monoacylglycerol O-acyltransferase 1)
- AQP5 (aquaporin 5)
- KCNE3 (potassium voltage-gated channel subfamily E regulatory subunit 3)
- GALNT4 (polypeptide N-acetylgalactosaminyltransferase 4)
- PLA2G4A (phospholipase A2 group IVA)
- DBR1 (debranching RNA lariats 1)
- MANSC1 (MANSC domain containing 1)
- BPIFA1 (BPI fold containing family A member 1)
- OR6C75 (olfactory receptor family 6 subfamily C member 75)
- LRP10 (LDL receptor related protein 10)
- CXCL17 (C-X-C motif chemokine ligand 17)
- KPNA7 (karyopherin subunit alpha 7)
- CLGN (calmegin)
- ADAM9 (ADAM metallopeptidase domain 9)
- MCU (mitochondrial calcium uniporter)
- SPTSSA (serine palmitoyltransferase small subunit A)
- ECT2 (epithelial cell transforming 2)
- FUT2 (fucosyltransferase 2 (H blood group))
- LIPH (lipase H)
- VSIG1 (V-set and immunoglobulin domain containing 1)
- RDH10 (retinol dehydrogenase 10)
- A4GNT (alpha-1,4-N-acetylglucosaminyltransferase)
- FA2H (fatty acid 2-hydroxylase)
- TRAK1 (trafficking kinesin protein 1)
- TC2N (tandem C2 domains, nuclear)
- NDUFA10 (NADH:ubiquinone oxidoreductase subunit A10)
- SLC9A2 (solute carrier family 9 member A2)
- HMGB3 (high mobility group box 3)
- SLC28A3 (solute carrier family 28 member 3)
- CLDN18 (claudin 18)
- POC1B-GALNT4 (POC1B-GALNT4 readthrough)
- PTGER2 (prostaglandin E receptor 2)
- GSTT4 (glutathione S-transferase theta 4)
- SGPP2 (sphingosine-1-phosphate phosphatase 2)
- CEMIP2 (cell migration inducing hyaluronidase 2)
- WDR45B (WD repeat domain 45B)
- PCDH1 (protocadherin 1)
- GMDS (GDP-mannose 4,6-dehydratase)
- CLINT1 (clathrin interactor 1)
- C9orf152 (chromosome 9 open reading frame 152)
- CPD (carboxypeptidase D)
- B3GNT3 (UDP-GlcNAc:betaGal beta-1,3-N-acetylglucosaminyltransferase 3)
- AGFG1 (ArfGAP with FG repeats 1)
- CP (ceruloplasmin)
- HEATR5A (HEAT repeat containing 5A)
- SEL1L3 (SEL1L family member 3)
- GALNT3 (polypeptide N-acetylgalactosaminyltransferase 3)
- ABHD17C (abhydrolase domain containing 17C, depalmitoylase)
- LYZ (lysozyme)
- TMC5 (transmembrane channel like 5)
- TESC (tescalcin)
- CTSE (cathepsin E)
- BPIFB1 (BPI fold containing family B member 1)
- SLC6A14 (solute carrier family 6 member 14)
- F2RL1 (F2R like trypsin receptor 1)
- PLS1 (plastin 1)
- CDC50B (cell division cycle 50 P4-ATPase accessory subunit B)
- SMAGP (small cell adhesion glycoprotein)
- UNC93B1 (unc-93B1 regulator of TLR signaling)
- ST6GALNAC1 (ST6 N-acetylgalactosaminide alpha-2,6-sialyltransferase 1)
- SIM2 (SIM bHLH transcription factor 2)
- CA13 (carbonic anhydrase 13)
- GPRC5A (G protein-coupled receptor class C group 5 member A)
- ERO1A (endoplasmic reticulum oxidoreductase 1 alpha)
- TMEM45B (transmembrane protein 45B)
- SRD5A3 (steroid 5 alpha-reductase 3)
- HTR1B (5-hydroxytryptamine receptor 1B)
- SLC9A4 (solute carrier family 9 member A4)
- GALNT5 (polypeptide N-acetylgalactosaminyltransferase 5)
- CATSPERB (catsper channel auxiliary subunit beta)
- PGC (progastricsin)
- ZNF860 (zinc finger protein 860)
- OR6C65 (olfactory receptor family 6 subfamily C member 65)
- ITGA2 (integrin subunit alpha 2)
- FTHL17 (ferritin heavy chain like 17)
- CYSTM1 (cysteine rich transmembrane module containing 1)
- ANXA10 (annexin A10)
- MUC5B (mucin 5B, oligomeric mucus/gel-forming)
- PRKAA1 (protein kinase AMP-activated catalytic subunit alpha 1)
- TNS4 (tensin 4)
- ZDHHC7 (zDHHC palmitoyltransferase 7)
- POLD3 (DNA polymerase delta 3, accessory subunit)
- TOX3 (TOX high mobility group box family member 3)
- WIPF2 (WAS/WASL interacting protein family member 2)
- CXCL3 (C-X-C motif chemokine ligand 3)
- CXCL5 (C-X-C motif chemokine ligand 5)
- TRNP1 (TMF1 regulated nuclear protein 1)
- CCL20 (C-C motif chemokine ligand 20)
- MST1R (macrophage stimulating 1 receptor)
- IZUMO1 (izumo sperm-oocyte fusion 1)
- OTUB2 (OTU deubiquitinase, ubiquitin aldehyde binding 2)
- PTP4A1 (protein tyrosine phosphatase 4A1)
- EHF (ETS homologous factor)
